positive regulation of nuclear cell cycle DNA replication (GO:0010571)
Homo sapiens, miEAA, GO Annotations indirect mature

microRNAs (116):
- hsa-miR-1197
- hsa-miR-3689a-3p
- hsa-miR-1976
- hsa-miR-200a-3p
- hsa-miR-19a-3p
- hsa-miR-4284
- hsa-miR-383-3p
- hsa-miR-30d-5p
- hsa-miR-7106-5p
- hsa-miR-6799-5p
- hsa-miR-30c-1-3p
- hsa-miR-17-5p
- hsa-miR-3185
- hsa-miR-6747-3p
- hsa-miR-5698
- hsa-miR-6884-5p
- hsa-miR-1287-3p
- hsa-miR-4430
- hsa-miR-19b-3p
- hsa-miR-6134
- hsa-miR-3161
- hsa-miR-192-5p
- hsa-miR-3194-3p
- hsa-miR-24-3p
- hsa-miR-4478
- hsa-miR-6722-5p
- hsa-miR-30c-2-3p
- hsa-miR-5001-3p
- hsa-miR-1273h-5p
- hsa-miR-6779-5p
- hsa-miR-99a-3p
- hsa-miR-1206
- hsa-miR-30a-5p
- hsa-miR-148a-3p
- hsa-miR-320e
- hsa-miR-3135b
- hsa-miR-6829-3p
- hsa-miR-6847-5p
- hsa-miR-101-3p
- hsa-miR-129-5p
- hsa-miR-30b-5p
- hsa-miR-423-3p
- hsa-miR-215-5p
- hsa-miR-891a-3p
- hsa-miR-4793-3p
- hsa-miR-143-5p
- hsa-miR-200c-3p
- hsa-miR-4772-3p
- hsa-miR-6505-5p
- hsa-miR-1296-5p
- hsa-miR-6819-3p
- hsa-miR-29a-3p
- hsa-miR-6877-3p
- hsa-miR-331-3p
- hsa-miR-7977
- hsa-miR-564
- hsa-miR-149-3p
- hsa-miR-3929
- hsa-miR-142-3p
- hsa-miR-485-5p
- hsa-miR-6836-3p
- hsa-miR-6780a-5p
- hsa-miR-504-3p
- hsa-miR-6736-3p
- hsa-miR-98-5p
- hsa-miR-30b-3p
- hsa-miR-4524a-3p
- hsa-miR-887-5p
- hsa-miR-6890-3p
- hsa-miR-21-5p
- hsa-miR-3614-5p
- hsa-miR-6500-3p
- hsa-miR-7850-5p
- hsa-miR-99b-3p
- hsa-miR-4784
- hsa-miR-6796-3p
- hsa-miR-6513-5p
- hsa-miR-6787-3p
- hsa-miR-4325
- hsa-miR-599
- hsa-miR-615-3p
- hsa-miR-1247-3p
- hsa-miR-3652
- hsa-miR-3150b-3p
- hsa-miR-6785-5p
- hsa-miR-3122
- hsa-miR-3689c
- hsa-miR-5693
- hsa-miR-6727-3p
- hsa-miR-216a-5p
- hsa-miR-342-5p
- hsa-let-7a-5p
- hsa-miR-450a-1-3p
- hsa-miR-30c-5p
- hsa-miR-6778-3p
- hsa-miR-2276-3p
- hsa-miR-1304-3p
- hsa-miR-324-5p
- hsa-miR-4257
- hsa-miR-6499-3p
- hsa-miR-3670
- hsa-miR-8057
- hsa-miR-3913-5p
- hsa-miR-4722-3p
- hsa-miR-3689b-3p
- hsa-miR-122-5p
- hsa-miR-766-5p
- hsa-miR-4268
- hsa-miR-93-5p
- hsa-miR-4728-5p
- hsa-miR-30e-5p
- hsa-miR-4279
- hsa-miR-6791-3p
- hsa-miR-1251-5p
- hsa-miR-6883-5p
- hsa-miR-6788-5p
